# P-type ion transporter activity (GO:0015662)

Organism: Homo sapiens
Source: miEAA, GO Annotations indirect mature

microRNAs (4):
hsa-miR-1-3p, hsa-miR-155-5p, hsa-miR-92a-3p, hsa-miR-92b-3p
